Organism: Homo sapiens
Source: Harmonizome dataset DisGeNET Gene-Disease Associations
Set type: disease
Association: gene-disease associations curated from genetic association studies
Measurement: genetic association by data aggregation from genome-wide association and other genetic association studies

Genes (12):
- PTPN11 (protein tyrosine phosphatase non-receptor type 11)
- RAF1 (Raf-1 proto-oncogene, serine/threonine kinase)
- ATR (ATR checkpoint kinase)
- PLXNA1 (plexin A1)
- LIG4 (DNA ligase 4)
- RIT1 (Ras like without CAAX 1)
- KRAS (KRas proto-oncogene, GTPase)
- LZTR1 (leucine zipper like post translational regulator 1)
- CEP63 (centrosomal protein 63)
- SOS1 (SOS Ras/Rac guanine nucleotide exchange factor 1)
- CPAP (centrosome assembly and centriole elongation protein)
- NSUN2 (NOP2/Sun RNA methyltransferase 2)

Gene set: Dubowitz Syndrome
A syndrome that is a rare genetic disorder characterized by microcephaly, growth retardation and a characteristic facial appearance like small, round, triangular shaped with a pointed, receding chin, a broad, wide-tipped nose, and wide-set eyes with drooping eyelids. (Human Disease Ontology, DOID_14796)
Link: https://www.disgenet.org/browser/0/1/0/C0175691
